# X-linked recessive hypophosphatemic rickets

Organism: Drosophila melanogaster
Source: Alliance of Genome Resources disease annotations
Evidence codes: IEA electronic annotation

A rickets that has material basis in mutation in the CLCN5 gene on chromosome Xp11.22.

Associated genes (1):
- ClC-c (Chloride channel-c): implicated via orthology, IEA based on CLCN5 (Hsa)

Identifier: DOID:0080353
Parent terms: is a X-linked recessive disease; is a Familial Hypophosphatemic Rickets
